MP_ABNORMAL_THYMUS_DEVELOPMENT
Mus musculus, MSigDB 2026.2.Mm, Mammalian Phenotype Ontology

anomaly in the formation and/or differentiation of the thymus

Exact source: MP:0000704

Members (17):
- Ank1 (ankyrin 1, erythroid)
- Cbx4 (chromobox 4)
- Crkl (Crk like proto-oncogene, adaptor protein)
- Ece1 (endothelin converting enzyme 1)
- Fgfr2 (fibroblast growth factor receptor 2)
- Foxn1 (forkhead box N1)
- Ikzf1 (IKAROS family zinc finger 1)
- Il13ra1 (interleukin 13 receptor, alpha 1)
- Kat6a (K(lysine) acetyltransferase 6A)
- Ptpn6 (protein tyrosine phosphatase, non-receptor type 6)
- Rc3h1 (RING CCCH (C3H) domains 1)
- Ripply3 (ripply transcriptional repressor 3)
- Rpl22 (ribosomal protein L22)
- Snrnp40 (small nuclear ribonucleoprotein 40 (U5))
- Tbx1 (T-box 1)
- Twsg1 (twisted gastrulation BMP signaling modulator 1)
- Zeb1 (zinc finger E-box binding homeobox 1)
